Relations of Homo sapiens B3GALT5 in curated interaction databases, through Pathway Commons

B3GALT5 interacts with ALPP (HPRD) [PMID 17000644]; BDH1 (BioGRID) [PMID 33961781]; BEND3 (HPRD) [PMID 17000644]; CANX (BioGRID) [PMID 33961781]; CHD8 (HPRD) [PMID 17000644]; CLEC2D (IntAct/BioGRID) [PMID 32296183]; CPE (BioGRID) [PMID 33961781]; CSGALNACT2 (BioGRID) [PMID 33961781]; DEFB103A (IntAct/BioGRID) [PMID 32296183]; DEFB103B (IntAct/BioGRID) [PMID 32296183]; DHX30 (HPRD) [PMID 17000644]; DIPK1A (BioGRID) [PMID 33961781]; ENTPD7 (BioGRID) [PMID 33961781]; FADS1 (BioGRID) [PMID 33961781]; FAIM (BioGRID) [PMID 33961781]; FAM3C (BioGRID) [PMID 33961781]; GAL (BioGRID) [PMID 33961781]; GPRC5B (BioGRID) [PMID 33961781]; H2BC21 (HPRD) [PMID 17000644]; HAPLN3 (BioGRID) [PMID 33961781]; NMU (BioGRID) [PMID 33961781]; NRN1 (BioGRID) [PMID 33961781]; OR6N1 (BioGRID) [PMID 33961781]; OTULIN (BioGRID) [PMID 33961781]; P2RX4 (BioGRID) [PMID 33961781].
B3GALT5 interacts with PODXL2 (BioGRID) [PMID 33961781]; RANGAP1 (HPRD) [PMID 17000644]; RMND1 (BioGRID) [PMID 33961781]; SKIL (HPRD) [PMID 15231748]; SLC30A1 (BioGRID) [PMID 33961781]; SLC30A6 (BioGRID) [PMID 33961781]; STOM (HPRD) [PMID 17000644]; SUMO1 (HPRD) [PMID 17000644]; SUMO2 (HPRD) [PMID 17000644]; TIMM17A (HPRD) [PMID 17000644]; TTI1 (BioGRID) [PMID 33961781].